GO term: thiamine biosynthetic process
Species: Aspergillus nidulans FGSC A4
Database: Gene Ontology annotations
Description: The chemical reactions and pathways resulting in the formation of thiamine (vitamin B1), a water soluble vitamin present in fresh vegetables and meats, especially liver.
Identifier: GO:0009228
Synonyms: thiamin anabolism; thiamin biosynthetic process; thiamine biosynthesis; thiamine formation; thiamine synthesis; vitamin B1 biosynthesis
Parent terms: is a thiamine metabolic process; is a primary alcohol biosynthetic process; is a thiamine-containing compound biosynthetic process
Aspect: biological process
Evidence codes: IBA biological aspect of ancestor; IEA electronic annotation; IMP mutant phenotype

Genes annotated directly (4):
- ANIA_10762 (DNA-directed DNA polymerase alpha catalytic subunit POL1): involved in, IBA; IEA | acts upstream of or within, IMP PMID:4580921
- ANIA_10472 (bifunctional hydroxyethylthiazole kinase/thiamine-phosphate diphosphorylase): involved in, IBA; IEA
- thiA (thiamine thiazole synthase thiF): involved in, IEA
- ANIA_08009 (4-amino-5-hydroxymethyl-2-methylpyrimidine phosphate synthase): involved in, IBA; IEA
